Organism: Homo sapiens
Source: Enrichr library Jensen COMPARTMENTS
Set type: proteins located in a subcellular compartment
Resource: http://compartments.jensenlab.org/

Genes (279):
AKT1, AKT2, AKT3, AMHR2, ANK1, AR, ARID1A, ATXN3L, BAX, BCL2L1, BCL2L11, BECN1, BGLT3, BMPR1A, BRAF, BRCA1, C20orf144, CA9, CASP3, CBR3, CCL13, CCND1, CCNE2, CD274, CDH1,
CDK4, CDKN1B, CDKN2A, CDKN2AIP, CREB1, CTDSP1, CTNNB1, CYCS, CYP19A1, DDR2, DDX42, DLG4, DNMT1, DNMT3A, DNMT3B, DNTT, E2F1, E2F3, EAF2, ECSCR, EGF, EGFR, EGR1, EIF4EBP1, ERBB2,
ERBB3, ERG, ESR1, ETV1, FBXO15, FOXL2, FOXO1, FOXO3, FOXP3, G0S2, GCFC2, GLIS3, GPR173, GSK3B, GSPT1, HES1, HGF, HRAS, HSA-MIR-101-3P, HSA-MIR-106A-5P, HSA-MIR-106B-5P, HSA-MIR-10B-5P, HSA-MIR-125B-1-3P, HSA-MIR-130A-3P, HSA-MIR-130B-3P,
HSA-MIR-136-3P, HSA-MIR-141-3P, HSA-MIR-143-3P, HSA-MIR-144-3P, HSA-MIR-152-3P, HSA-MIR-154-5P, HSA-MIR-155-5P, HSA-MIR-15A-5P, HSA-MIR-15B-3P, HSA-MIR-17-3P, HSA-MIR-17-5P, HSA-MIR-181A-5P, HSA-MIR-181B-5P, HSA-MIR-18A-5P, HSA-MIR-190A-5P, HSA-MIR-193A-3P, HSA-MIR-199A-5P, HSA-MIR-19A-3P, HSA-MIR-19B-1-5P, HSA-MIR-19B-3P, HSA-MIR-200A-3P, HSA-MIR-200B-3P, HSA-MIR-200C-3P, HSA-MIR-205-5P, HSA-MIR-20A-5P,
HSA-MIR-20B-5P, HSA-MIR-214-3P, HSA-MIR-216A-5P, HSA-MIR-22-3P, HSA-MIR-221-3P, HSA-MIR-222-3P, HSA-MIR-23A-3P, HSA-MIR-25-3P, HSA-MIR-26A-5P, HSA-MIR-26B-5P, HSA-MIR-29A-3P, HSA-MIR-29C-3P, HSA-MIR-301A-3P, HSA-MIR-30A-5P, HSA-MIR-30E-5P, HSA-MIR-32-5P, HSA-MIR-337-3P, HSA-MIR-34A-5P, HSA-MIR-374B-5P, HSA-MIR-377-3P, HSA-MIR-382-5P, HSA-MIR-486-5P, HSA-MIR-494-3P, HSA-MIR-519A-3P, HSA-MIR-92A-3P,
HSA-MIR-92B-3P, HSA-MIR-93-5P, HUNK, IDH1, IGF1, IGF1R, IGFBP2, IL6, ILK, INPP4A, INPP4B, INPP5D, INPP5F, INPP5K, INPPL1, INS, IRS1, IRS2, JOSD1, JUN, KCNMA1, KIT, KLK3, KLLN, KRAS,
LYPD1, MAGI1, MAGI2, MAP2K7, MAP3K11, MAPK1, MAPK3, MAPK8, MCL1, MDM2, MET, MGMT, MIR17HG, MIR203A, MIR205HG, MIR301B, MIR3176, MIR325, MIR543, MIR630, MIR7-3HG, MLH1, MMP2, MMP9, MPST,
MSH2, MTDH, MTM1, MTOR, MYC, MYCN, NDRG1, NEDD4, NEDD4L, NEK4, NF1, NF2, NGDN, NHERF1, NKX3-1, NOP53, NOS3, NOTCH1, OCM, ODAM, PARK7, PAX2, PBK, PDCD1, PDCD4,
PDPK1, PEAR1, PGR, PHLPP1, PHLPP2, PI3, PIK3CA, PIK3CB, PIK3CD, PIK3CG, PIK3IP1, PIK3R1, PINK1, PLEK, PPARD, PPARG, PPP1R14C, PREX1, PREX2, PRKCZ, PRKN, PROM1, PTEN, PTGS2, PTK2,
PTPA, PTPMT1, PTPN1, PTPN11, RAF1, RETNLB, RHOA, RICTOR, RNF146, ROCK1, RPS6, RPS6KB1, RPS6KB2, RPTOR, RTL1, RTL8C, SEC14L1, SH2D5, SMAD4, SNAI1, SPRY1, SPRY2, SRC, SRMS, STAT3,
STK11, TCF4, TCHP, TGFB1, TGFBR2, THEM4, TMPRSS2, TNF, TNS1, TOB1, TOX4, TP53, TPTE, TPTE2, TSC1, TSC2, TWSG1, UBL3, USP7, VEGFA, VMP1, WDR18, WWOX, XIAP, ZFPM2,
ZKSCAN1, ZNF217, ZNF683, ZNF746

Gene set: PTEN phosphatase complex
